Gene set: sodium ion transport
Species: Homo sapiens
Database: Harmonizome dataset GO Biological Process Annotations 2015
Description: The directed movement of sodium ions (Na+) into, out of or within a cell, or between cells, by means of some agent such as a transporter or pore. (Gene Ontology, GO_0006814)
Link: http://amigo.geneontology.org/amigo/term/GO:0006814
Set type: biological process

Genes (140):
- ABCB11 (ATP binding cassette subfamily B member 11)
- AOC1 (amine oxidase copper containing 1)
- ASIC1 (acid sensing ion channel subunit 1)
- ASIC2 (acid sensing ion channel subunit 2)
- ASIC3 (acid sensing ion channel subunit 3)
- ASIC4 (acid sensing ion channel subunit family member 4)
- ASIC5 (acid sensing ion channel subunit family member 5)
- ATP12A (ATPase H+/K+ transporting non-gastric alpha2 subunit)
- ATP1A1 (ATPase Na+/K+ transporting subunit alpha 1)
- ATP1A2 (ATPase Na+/K+ transporting subunit alpha 2)
- ATP1A3 (ATPase Na+/K+ transporting subunit alpha 3)
- ATP1A4 (ATPase Na+/K+ transporting subunit alpha 4)
- ATP1B1 (ATPase Na+/K+ transporting subunit beta 1)
- ATP1B2 (ATPase Na+/K+ transporting subunit beta 2)
- ATP1B3 (ATPase Na+/K+ transporting subunit beta 3)
- ATP4A (ATPase H+/K+ transporting subunit alpha)
- ATP4B (ATPase H+/K+ transporting subunit beta)
- CATSPER3 (cation channel sperm associated 3)
- CATSPER4 (cation channel sperm associated 4)
- COMMD3 (COMM domain containing 3)
- COMMD9 (COMM domain containing 9)
- FXYD2 (FXYD domain containing ion transport regulator 2)
- HCN1 (hyperpolarization activated cyclic nucleotide gated potassium channel 1)
- HCN2 (hyperpolarization activated cyclic nucleotide gated potassium and sodium channel 2)
- HCN3 (hyperpolarization activated cyclic nucleotide gated potassium channel 3)
- HCN4 (hyperpolarization activated cyclic nucleotide gated potassium channel 4)
- KCNJ1 (potassium inwardly rectifying channel subfamily J member 1)
- KLHL3 (kelch like family member 3)
- NALCN (sodium leak channel, non-selective)
- NDUFA9 (NADH:ubiquinone oxidoreductase subunit A9)
- NEDD4L (NEDD4 like E3 ubiquitin protein ligase)
- NHERF1 (NHERF family PDZ scaffold protein 1)
- PKD2 (polycystin 2, transient receptor potential cation channel)
- PKD2L1 (polycystin 2 like 1, transient receptor potential cation channel)
- SCN10A (sodium voltage-gated channel alpha subunit 10)
- SCN11A (sodium voltage-gated channel alpha subunit 11)
- SCN1A (sodium voltage-gated channel alpha subunit 1)
- SCN1B (sodium voltage-gated channel beta subunit 1)
- SCN2A (sodium voltage-gated channel alpha subunit 2)
- SCN2B (sodium voltage-gated channel beta subunit 2)
- SCN3A (sodium voltage-gated channel alpha subunit 3)
- SCN3B (sodium voltage-gated channel beta subunit 3)
- SCN4A (sodium voltage-gated channel alpha subunit 4)
- SCN4B (sodium voltage-gated channel beta subunit 4)
- SCN5A (sodium voltage-gated channel alpha subunit 5)
- SCN7A (sodium voltage-gated channel alpha subunit 7)
- SCN8A (sodium voltage-gated channel alpha subunit 8)
- SCN9A (sodium voltage-gated channel alpha subunit 9)
- SCNN1A (sodium channel epithelial 1 subunit alpha)
- SCNN1B (sodium channel epithelial 1 subunit beta)
- SCNN1D (sodium channel epithelial 1 subunit delta)
- SCNN1G (sodium channel epithelial 1 subunit gamma)
- SGK1 (serum/glucocorticoid regulated kinase 1)
- SHROOM2 (shroom family member 2)
- SLC10A1 (solute carrier family 10 member 1)
- SLC10A2 (solute carrier family 10 member 2)
- SLC10A4 (solute carrier family 10 member 4)
- SLC10A5 (solute carrier family 10 member 5)
- SLC10A6 (solute carrier family 10 member 6)
- SLC10A7 (solute carrier family 10 member 7)
- SLC12A1 (solute carrier family 12 member 1)
- SLC12A2 (solute carrier family 12 member 2)
- SLC12A3 (solute carrier family 12 member 3)
- SLC13A1 (solute carrier family 13 member 1)
- SLC13A2 (solute carrier family 13 member 2)
- SLC13A3 (solute carrier family 13 member 3)
- SLC13A4 (solute carrier family 13 member 4)
- SLC13A5 (solute carrier family 13 member 5)
- SLC17A1 (solute carrier family 17 member 1)
- SLC17A2 (solute carrier family 17 member 2)
- SLC17A3 (solute carrier family 17 member 3)
- SLC17A4 (solute carrier family 17 member 4)
- SLC17A6 (solute carrier family 17 member 6)
- SLC17A7 (solute carrier family 17 member 7)
- SLC17A8 (solute carrier family 17 member 8)
- SLC20A1 (solute carrier family 20 member 1)
- SLC20A2 (solute carrier family 20 member 2)
- SLC22A4 (solute carrier family 22 member 4)
- SLC22A5 (solute carrier family 22 member 5)
- SLC23A1 (solute carrier family 23 member 1)
- SLC23A2 (solute carrier family 23 member 2)
- SLC24A1 (solute carrier family 24 member 1)
- SLC24A2 (solute carrier family 24 member 2)
- SLC24A3 (solute carrier family 24 member 3)
- SLC24A4 (solute carrier family 24 member 4)
- SLC24A5 (solute carrier family 24 member 5)
- SLC34A1 (solute carrier family 34 member 1)
- SLC34A2 (solute carrier family 34 member 2)
- SLC34A3 (solute carrier family 34 member 3)
- SLC38A1 (solute carrier family 38 member 1)
- SLC38A10 (solute carrier family 38 member 10)
- SLC38A11 (solute carrier family 38 member 11)
- SLC38A2 (solute carrier family 38 member 2)
- SLC38A3 (solute carrier family 38 member 3)
- SLC38A4 (solute carrier family 38 member 4)
- SLC38A6 (solute carrier family 38 member 6)
- SLC38A7 (solute carrier family 38 member 7)
- SLC38A8 (solute carrier family 38 member 8)
- SLC3A2 (solute carrier family 3 member 2)
- SLC4A10 (solute carrier family 4 member 10)
- SLC4A11 (solute carrier family 4 member 11)
- SLC4A4 (solute carrier family 4 member 4)
- SLC4A5 (solute carrier family 4 member 5)
- SLC4A7 (solute carrier family 4 member 7)
- SLC4A8 (solute carrier family 4 member 8)
- SLC4A9 (solute carrier family 4 member 9)
- SLC5A1 (solute carrier family 5 member 1)
- SLC5A10 (solute carrier family 5 member 10)
- SLC5A11 (solute carrier family 5 member 11)
- SLC5A12 (solute carrier family 5 member 12)
- SLC5A2 (solute carrier family 5 member 2)
- SLC5A4 (solute carrier family 5 member 4)
- SLC5A5 (solute carrier family 5 member 5)
- SLC5A6 (solute carrier family 5 member 6)
- SLC5A7 (solute carrier family 5 member 7)
- SLC5A8 (solute carrier family 5 member 8)
- SLC5A9 (solute carrier family 5 member 9)
- SLC60A2 (solute carrier family 60 member 2)
- SLC6A15 (solute carrier family 6 member 15)
- SLC6A8 (solute carrier family 6 member 8)
- SLC8A1 (solute carrier family 8 member A1)
- SLC8A2 (solute carrier family 8 member A2)
- SLC8A3 (solute carrier family 8 member A3)
- SLC8B1 (solute carrier family 8 member B1)
- SLC9A1 (solute carrier family 9 member A1)
- SLC9A2 (solute carrier family 9 member A2)
- SLC9A3 (solute carrier family 9 member A3)
- SLC9A4 (solute carrier family 9 member A4)
- SLC9A5 (solute carrier family 9 member A5)
- SLC9A6 (solute carrier family 9 member A6)
- SLC9A7 (solute carrier family 9 member A7)
- SLC9A8 (solute carrier family 9 member A8)
- SLC9A9 (solute carrier family 9 member A9)
- SLC9B2 (solute carrier family 9 member B2)
- SLC9C1 (solute carrier family 9 member C1)
- SLC9C2 (solute carrier family 9 member C2 (putative))
- TRAPPC10 (trafficking protein particle complex subunit 10)
- TRPM2 (transient receptor potential cation channel subfamily M member 2)
- TRPM5 (transient receptor potential cation channel subfamily M member 5)
- WNK4 (WNK lysine deficient protein kinase 4)
